# GOBP_ENDOTHELIN_RECEPTOR_SIGNALING_PATHWAY

Organism: Homo sapiens
Source: MSigDB 2026.2.Hs, GO biological process

endothelin receptor signaling pathway

Members (12):
- BCAR1 (BCAR1 scaffold protein, Cas family member)
- BCAR3 (BCAR3 adaptor protein, NSP family member)
- CDC42 (cell division cycle 42)
- EDN1 (endothelin 1)
- EDN2 (endothelin 2)
- EDNRA (endothelin receptor type A)
- EDNRB (endothelin receptor type B)
- FBXW7-AS1 (FBXW7 antisense RNA 1)
- GNA11 (G protein subunit alpha 11)
- PLCB4 (phospholipase C beta 4)
- PTK2B (protein tyrosine kinase 2 beta)
- SIX1 (SIX homeobox 1)

Exact source: GO:0086100
